Gene class: Elevated expression in brain (tissue) (part 1 of 4)
Species: Homo sapiens
Database: Human Protein Atlas

Genes (2227):
- RAB3C: (tissue enhanced, 31.9 nTPM)
- MID1IP1: (tissue enhanced, 154.5 nTPM)
- CORO2B: (tissue enhanced, 94.9 nTPM)
- C16orf86: (group enriched, 10.2 nTPM)
- MOB3B: (tissue enhanced, 30.9 nTPM)
- SYNPR (synaptoporin): (tissue enriched, 262.1 nTPM)
- ECE2: (tissue enhanced, 58.1 nTPM)
- PRKCA: (tissue enhanced, 32.9 nTPM)
- SYNDIG1L: (tissue enriched, 488.9 nTPM)
- EN2: (tissue enriched, 34.8 nTPM)
- KCNQ2: (tissue enriched, 135.5 nTPM)
- PTN: (tissue enhanced, 251.8 nTPM)
- SNAP25: (tissue enriched, 2270.3 nTPM)
- CPLX3: (group enriched, 69.2 nTPM)
- PRKCZ: (tissue enhanced, 137.3 nTPM)
- CHN1: (tissue enriched, 842.8 nTPM)
- CACNB3 (calcium voltage-gated channel auxiliary subunit beta 3): (tissue enhanced, 74.6 nTPM)
- JPT2: (tissue enhanced, 116.7 nTPM)
- MESP1: (tissue enhanced, 15.4 nTPM)
- TMEM63A: (tissue enhanced, 153.0 nTPM)
- SOX1 (SRY-box transcription factor 1): (tissue enriched, 3.9 nTPM)
- CCDC106: (tissue enhanced, 68.7 nTPM)
- CNIH3 (cornichon family AMPA receptor auxiliary protein 3): (group enriched, 10.9 nTPM)
- SNTG1: (tissue enhanced, 4.7 nTPM)
- NOVA1: (tissue enhanced, 64.0 nTPM)
- SYTL5: (tissue enhanced, 12.9 nTPM)
- MORN1 (MORN repeat containing 1): (tissue enhanced, 24.4 nTPM)
- ABTB2: (tissue enhanced, 21.6 nTPM)
- HPCA: (tissue enriched, 945.6 nTPM)
- AP1S1: (tissue enhanced, 116.3 nTPM)
- FIBCD1: (group enriched, 24.4 nTPM)
- SBK1: (group enriched, 43.0 nTPM)
- FGFR2: (tissue enriched, 549.0 nTPM)
- WASF1: (tissue enhanced, 99.1 nTPM)
- BCL11B (BCL11 transcription factor B): (group enriched, 12.4 nTPM)
- NPTXR: (tissue enriched, 179.3 nTPM)
- KIF19: (group enriched, 12.0 nTPM)
- PNMA6F: (tissue enriched, 25.4 nTPM)
- NPIPA1: (tissue enhanced, 352.2 nTPM)
- GPR173: (tissue enhanced, 16.9 nTPM)
- SCN1B: (tissue enhanced, 271.5 nTPM)
- MAPRE2: (tissue enhanced, 130.8 nTPM)
- LOC730098: (tissue enhanced, 94.4 nTPM)
- RAB11FIP4: (tissue enhanced, 52.7 nTPM)
- ADRA1D: (tissue enhanced, 6.1 nTPM)
- UNC13A: (group enriched, 40.0 nTPM)
- SAMD14: (tissue enriched, 67.0 nTPM)
- CEND1: (tissue enriched, 277.6 nTPM)
- HTR3B: (tissue enriched, 3.9 nTPM)
- RBFOX1: (tissue enhanced, 65.9 nTPM)
- PRSS56 (serine protease 56): (tissue enhanced, 2.4 nTPM)
- CACNA1G: (tissue enhanced, 19.3 nTPM)
- PCDH9: (tissue enriched, 38.4 nTPM)
- GP6 (glycoprotein VI platelet): (tissue enhanced, 2.3 nTPM)
- APLNR: (tissue enhanced, 77.5 nTPM)
- DNM3: (tissue enhanced, 39.9 nTPM)
- ZNF385C: (tissue enhanced, 9.1 nTPM)
- KISS1R: (group enriched, 3.5 nTPM)
- PAX6: (group enriched, 80.4 nTPM)
- FAM124A: (tissue enhanced, 28.1 nTPM)
- CDK2AP1: (tissue enhanced, 431.1 nTPM)
- H3C14: (tissue enhanced, 2.3 nTPM)
- CCM2: (tissue enhanced, 135.4 nTPM)
- NOMO3: (tissue enhanced, 5.9 nTPM)
- PCDH17: (tissue enhanced, 14.7 nTPM)
- AVP: (tissue enriched, 4348.0 nTPM)
- GPRASP1: (tissue enhanced, 65.9 nTPM)
- AJM1: (tissue enhanced, 65.9 nTPM)
- SAMD10: (tissue enhanced, 29.7 nTPM)
- ARHGEF37: (tissue enhanced, 58.1 nTPM)
- SRCIN1: (tissue enriched, 76.5 nTPM)
- SOX11: (tissue enhanced, 2.7 nTPM)
- NPBWR1: (tissue enhanced, 1.0 nTPM)
- NTSR2: (tissue enriched, 108.3 nTPM)
- C22orf31: (group enriched, 2.6 nTPM)
- CHRD: (tissue enhanced, 71.0 nTPM)
- NXPH4: (tissue enhanced, 18.5 nTPM)
- SHISA6: (tissue enhanced, 16.6 nTPM)
- DCX: (tissue enhanced, 5.8 nTPM)
- PIP5K1C: (tissue enhanced, 116.0 nTPM)
- SV2A: (tissue enhanced, 114.9 nTPM)
- CENPB (centromere protein B): (tissue enhanced, 169.8 nTPM)
- CLCN4: (tissue enhanced, 27.3 nTPM)
- CHL1: (tissue enhanced, 62.8 nTPM)
- LZTS1: (group enriched, 24.4 nTPM)
- CRMP1: (tissue enhanced, 82.7 nTPM)
- TMEM132D: (tissue enriched, 6.7 nTPM)
- PRR3: (tissue enhanced, 14.3 nTPM)
- GABBR1: (tissue enriched, 224.4 nTPM)
- CAPN3 (calpain 3): (tissue enhanced, 318.3 nTPM)
- CPT1C: (tissue enhanced, 26.3 nTPM)
- MAP7D2: (tissue enhanced, 29.9 nTPM)
- TMEM81: (tissue enhanced, 15.7 nTPM)
- COL27A1: (tissue enhanced, 98.1 nTPM)
- HRAS: (tissue enhanced, 123.5 nTPM)
- RUNX1T1 (RUNX1 partner transcriptional co-repressor 1): (tissue enhanced, 16.6 nTPM)
- GRIN2C: (tissue enriched, 113.7 nTPM)
- GLDN: (tissue enhanced, 44.1 nTPM)
- MAP1B: (tissue enhanced, 116.7 nTPM)
- ZNF536: (tissue enhanced, 30.4 nTPM)
- EPOP: (tissue enhanced, 13.5 nTPM)
- WDR47: (tissue enhanced, 41.5 nTPM)
- HCN2: (tissue enriched, 95.1 nTPM)
- CBARP: (group enriched, 16.7 nTPM)
- ARHGAP36: (group enriched, 77.0 nTPM)
- POU3F3 (POU class 3 homeobox 3): (group enriched, 29.8 nTPM)
- CPNE4: (group enriched, 8.7 nTPM)
- DLX2 (distal-less homeobox 2): (tissue enhanced, 2.9 nTPM)
- KCTD17 (potassium channel tetramerization domain containing 17): (tissue enhanced, 147.4 nTPM)
- RTN3: (tissue enhanced, 620.3 nTPM)
- DPP10: (group enriched, 20.3 nTPM)
- MAP3K12: (tissue enhanced, 64.8 nTPM)
- TREML1: (group enriched, 2.7 nTPM)
- IRS4: (group enriched, 6.0 nTPM)
- PRRG1: (tissue enhanced, 40.4 nTPM)
- PCBP3: (tissue enhanced, 59.3 nTPM)
- FFAR1: (group enriched, 2.2 nTPM)
- B3GALT2: (tissue enhanced, 15.3 nTPM)
- NLGN3: (tissue enhanced, 31.9 nTPM)
- KIFC2: (tissue enhanced, 214.8 nTPM)
- HIPK2: (tissue enriched, 146.1 nTPM)
- ZDHHC22: (tissue enriched, 35.0 nTPM)
- PABPC1L2B: (tissue enhanced, 7.9 nTPM)
- PAIP2B: (tissue enhanced, 122.7 nTPM)
- CALCR: (tissue enhanced, 4.0 nTPM)
- CTNND2: (tissue enriched, 72.2 nTPM)
- COL9A2: (group enriched, 135.9 nTPM)
- PSD3: (tissue enhanced, 65.1 nTPM)
- PLCXD3: (tissue enhanced, 20.6 nTPM)
- NRG3: (tissue enhanced, 15.8 nTPM)
- FAM246C: (tissue enhanced, 1.6 nTPM)
- SERP2: (tissue enhanced, 93.8 nTPM)
- KCNK10: (tissue enhanced, 3.8 nTPM)
- SLC1A6: (tissue enriched, 105.2 nTPM)
- LAMP5 (lysosome associated membrane protein 5): (tissue enriched, 297.8 nTPM)
- SIRPA: (tissue enhanced, 159.6 nTPM)
- MAGI2: (tissue enhanced, 25.9 nTPM)
- NGEF: (tissue enhanced, 139.7 nTPM)
- ADAM11: (tissue enriched, 91.2 nTPM)
- FBXO41 (F-box protein 41): (tissue enriched, 53.8 nTPM)
- CLVS1: (tissue enhanced, 8.6 nTPM)
- CAMKK1: (tissue enhanced, 70.2 nTPM)
- BTBD2: (tissue enhanced, 159.5 nTPM)
- CDKN1C: (tissue enhanced, 191.6 nTPM)
- BRSK2 (BR serine/threonine kinase 2): (group enriched, 96.9 nTPM)
- SCN9A: (tissue enhanced, 5.7 nTPM)
- DISP3: (group enriched, 8.7 nTPM)
- VAMP1: (tissue enhanced, 108.8 nTPM)
- MAP6D1: (tissue enriched, 120.4 nTPM)
- TMEM91: (tissue enhanced, 99.1 nTPM)
- TCFL5: (tissue enhanced, 65.8 nTPM)
- DAO (D-amino acid oxidase): (group enriched, 48.2 nTPM)
- KLHL1: (tissue enriched, 12.0 nTPM)
- C14orf132: (tissue enhanced, 107.7 nTPM)
- NYAP2: (group enriched, 2.6 nTPM)
- P2RX7: (tissue enhanced, 16.8 nTPM)
- CLEC2L: (tissue enhanced, 37.9 nTPM)
- LMO4: (tissue enhanced, 239.5 nTPM)
- KIF6: (tissue enhanced, 8.7 nTPM)
- SEPTIN3: (tissue enriched, 253.5 nTPM)
- AMER2 (APC membrane recruitment protein 2): (group enriched, 35.0 nTPM)
- ABCA2 (ATP binding cassette subfamily A member 2): (tissue enriched, 178.1 nTPM)
- CELF5: (tissue enriched, 23.2 nTPM)
- TMEM278 (transmembrane protein 278): (tissue enriched, 191.5 nTPM)
- RND2 (Rho family GTPase 2): (tissue enhanced, 95.2 nTPM)
- SLC60A1: (group enriched, 31.9 nTPM)
- MEPE (matrix extracellular phosphoglycoprotein): (tissue enriched, 5.4 nTPM)
- PCDHGA12: (tissue enhanced, 9.2 nTPM)
- C1orf122: (tissue enhanced, 170.8 nTPM)
- UNC5A: (tissue enriched, 58.7 nTPM)
- FGF5: (tissue enhanced, 2.8 nTPM)
- NEURL1: (tissue enhanced, 63.3 nTPM)
- NMNAT2: (tissue enriched, 79.6 nTPM)
- NPPC: (tissue enhanced, 7.6 nTPM)
- NETO2: (tissue enhanced, 18.9 nTPM)
- MTMR10: (tissue enhanced, 77.6 nTPM)
- GSX1: (tissue enriched, 2.4 nTPM)
- BAIAP3: (group enriched, 135.9 nTPM)
- LMO3: (tissue enhanced, 110.4 nTPM)
- ELAVL2: (group enriched, 22.3 nTPM)
- RAPGEF5 (Rap guanine nucleotide exchange factor 5): (group enriched, 158.3 nTPM)
- PNMA2: (tissue enriched, 113.7 nTPM)
- PMP2: (tissue enriched, 388.6 nTPM)
- SNN: (tissue enhanced, 168.3 nTPM)
- FAM234B: (tissue enhanced, 21.7 nTPM)
- TMEM151A (transmembrane protein 151A): (tissue enriched, 133.9 nTPM)
- INPP5F: (tissue enhanced, 137.7 nTPM)
- NIM1K: (group enriched, 12.1 nTPM)
- IQSEC3 (IQ motif and Sec7 domain ArfGEF 3): (tissue enriched, 60.6 nTPM)
- STON2: (tissue enhanced, 30.4 nTPM)
- VSTM2L (V-set and transmembrane domain containing 2 like): (group enriched, 98.0 nTPM)
- CENPVL1: (tissue enriched, 3.7 nTPM)
- KCNB2: (tissue enhanced, 2.0 nTPM)
- ELOVL1: (tissue enhanced, 357.2 nTPM)
- CCDC92B: (group enriched, 4.6 nTPM)
- SCRN1: (tissue enhanced, 157.9 nTPM)
- PNMA5: (group enriched, 22.0 nTPM)
- RANBP3L: (tissue enhanced, 26.8 nTPM)
- ABCB9: (tissue enhanced, 19.5 nTPM)
- S100A1: (group enriched, 1266.4 nTPM)
- IGSF9B: (tissue enhanced, 44.7 nTPM)
- NRXN2: (tissue enriched, 184.5 nTPM)
- SYN1: (tissue enriched, 311.6 nTPM)
- SEZ6L2: (tissue enhanced, 99.0 nTPM)
- NCR3LG1: (tissue enhanced, 6.0 nTPM)
- KAZN: (tissue enhanced, 71.8 nTPM)
- SP9: (tissue enhanced, 3.9 nTPM)
- IGSF11: (tissue enhanced, 28.2 nTPM)
- MAST1: (tissue enriched, 92.5 nTPM)
- ASIC3: (tissue enhanced, 45.0 nTPM)
- PHF24: (group enriched, 48.2 nTPM)
- SHANK1: (tissue enriched, 60.6 nTPM)
- TCEAL6: (group enriched, 95.6 nTPM)
- CLDN11 (claudin 11): (group enriched, 119.5 nTPM)
- NUDT11: (tissue enhanced, 27.0 nTPM)
- MOG: (tissue enriched, 686.8 nTPM)
- SMIM43: (tissue enriched, 10.1 nTPM)
- ADORA2A: (tissue enhanced, 108.6 nTPM)
- MICU3: (tissue enhanced, 27.6 nTPM)
- MC4R: (group enriched, 3.5 nTPM)
- GNAZ: (tissue enhanced, 45.1 nTPM)
- VWA5B2: (group enriched, 17.2 nTPM)
- RNFT2: (group enriched, 10.3 nTPM)
- ACTL6B: (group enriched, 51.2 nTPM)
- GNG2: (tissue enhanced, 80.6 nTPM)
- NEFM: (group enriched, 308.0 nTPM)
- KLHL2: (tissue enhanced, 48.1 nTPM)
- KCNA1: (tissue enriched, 53.1 nTPM)
- ACP7: (tissue enhanced, 10.1 nTPM)
- CRHBP (corticotropin releasing hormone binding protein): (tissue enhanced, 56.5 nTPM)
- PDXP (pyridoxal phosphatase): (group enriched, 257.9 nTPM)
- ZBTB46: (tissue enhanced, 24.1 nTPM)
- LILRB4: (tissue enhanced, 13.5 nTPM)
- ATP6V0A1: (tissue enhanced, 98.9 nTPM)
- APOE: (tissue enhanced, 2714.9 nTPM)
- RPE65 (retinoid isomerohydrolase RPE65): (tissue enhanced, 5.2 nTPM)
- DLG4: (group enriched, 211.2 nTPM)
- LRRC7: (tissue enhanced, 7.9 nTPM)
- FAM81A: (tissue enriched, 26.3 nTPM)
- JPH3: (tissue enriched, 112.1 nTPM)
- TRIM41: (group enriched, 76.8 nTPM)
- ASIC1: (tissue enriched, 30.0 nTPM)
- NAV3: (tissue enhanced, 15.2 nTPM)
- GIT1: (tissue enhanced, 127.9 nTPM)
- GLRA2: (tissue enhanced, 8.9 nTPM)
- CACNB4: (group enriched, 24.9 nTPM)
- LRTM2: (tissue enriched, 9.4 nTPM)
- PPP1R3F: (tissue enhanced, 25.8 nTPM)
- RUNDC3A: (group enriched, 297.6 nTPM)
- ARHGAP44: (tissue enhanced, 24.1 nTPM)
- SEC14L5 (SEC14 like lipid binding 5): (group enriched, 35.1 nTPM)
- ERBB4: (tissue enhanced, 7.7 nTPM)
- SPTBN2: (tissue enhanced, 58.7 nTPM)
- MYO5A: (tissue enhanced, 31.4 nTPM)
- SLC22A31: (tissue enriched, 132.8 nTPM)
- SMIM17: (tissue enriched, 13.4 nTPM)
- SLC8A2: (tissue enriched, 99.2 nTPM)
- MAPK8IP1: (group enriched, 255.8 nTPM)
- NT5M (5',3'-nucleotidase, mitochondrial): (tissue enhanced, 10.9 nTPM)
- PAK3: (tissue enhanced, 18.9 nTPM)
- RASSF2: (tissue enhanced, 286.3 nTPM)
- FEZF2: (tissue enriched, 25.8 nTPM)
- CNDP1: (tissue enriched, 56.2 nTPM)
- ADCY1: (group enriched, 33.9 nTPM)
- PLCH2: (tissue enhanced, 69.5 nTPM)
- CARTPT: (tissue enriched, 599.0 nTPM)
- HTR2C: (group enriched, 28.2 nTPM)
- RGS17: (tissue enhanced, 4.0 nTPM)
- GABRB1: (tissue enhanced, 12.9 nTPM)
- MPZ: (tissue enhanced, 31.1 nTPM)
- FSTL5: (group enriched, 44.9 nTPM)
- REM2: (tissue enhanced, 7.8 nTPM)
- OTP: (tissue enriched, 17.3 nTPM)
- APLP1: (tissue enriched, 1120.2 nTPM)
- SLITRK5: (tissue enhanced, 9.2 nTPM)
- GRIK1: (group enriched, 10.5 nTPM)
- BEND6 (BEN domain containing 6): (tissue enriched, 44.7 nTPM)
- UNC79: (group enriched, 12.8 nTPM)
- DRD1: (group enriched, 26.0 nTPM)
- PIN1: (tissue enhanced, 256.4 nTPM)
- RAB33A: (tissue enhanced, 44.4 nTPM)
- FAM181B: (tissue enriched, 19.9 nTPM)
- FAM237A: (tissue enriched, 1.8 nTPM)
- CHST2: (tissue enhanced, 49.8 nTPM)
- MAPKBP1: (tissue enhanced, 69.6 nTPM)
- KHDRBS2: (tissue enhanced, 6.4 nTPM)
- SNX22: (tissue enhanced, 27.5 nTPM)
- ENHO: (tissue enriched, 589.2 nTPM)
- PCDHGB6: (tissue enhanced, 10.7 nTPM)
- CADM4: (tissue enhanced, 203.4 nTPM)
- NPTX1: (tissue enriched, 188.4 nTPM)
- PLD4: (tissue enhanced, 18.2 nTPM)
- TTC7B: (tissue enhanced, 105.9 nTPM)
- MISP3: (tissue enhanced, 18.1 nTPM)
- GSX2: (tissue enhanced, 1.1 nTPM)
- KCTD8: (group enriched, 16.9 nTPM)
- L1CAM: (tissue enhanced, 133.9 nTPM)
- VWC2L: (group enriched, 2.4 nTPM)
- PENK: (group enriched, 673.6 nTPM)
- RHOU: (tissue enhanced, 67.0 nTPM)
- SLC45A1: (tissue enhanced, 10.3 nTPM)
- DNASE1L2: (group enriched, 16.2 nTPM)
- NECAB2: (tissue enriched, 137.0 nTPM)
- CDK5: (tissue enhanced, 75.3 nTPM)
- B4GALNT4: (tissue enhanced, 63.4 nTPM)
- HEPN1: (tissue enriched, 162.7 nTPM)
- RIMS3: (tissue enriched, 97.9 nTPM)
- TMEM145: (tissue enriched, 237.2 nTPM)
- GPR176: (tissue enhanced, 21.9 nTPM)
- KCNC2 (potassium voltage-gated channel subfamily C member 2): (tissue enriched, 33.8 nTPM)
- TUBB2A (tubulin beta 2A class IIa): (tissue enriched, 541.8 nTPM)
- NAP1L2: (tissue enriched, 76.3 nTPM)
- LRFN5: (tissue enhanced, 9.8 nTPM)
- ULBP1: (group enriched, 3.6 nTPM)
- GAB2 (GRB2 associated binding protein 2): (tissue enhanced, 54.0 nTPM)
- SSTR3: (tissue enhanced, 5.5 nTPM)
- YWHAH: (group enriched, 728.3 nTPM)
- GBX2: (tissue enriched, 2.6 nTPM)
- TRAK2 (trafficking kinesin protein 2): (tissue enhanced, 195.8 nTPM)
- CABCOCO1: (tissue enhanced, 13.6 nTPM)
- MAP1LC3B2: (tissue enhanced, 5.8 nTPM)
- LIN7B: (tissue enhanced, 51.4 nTPM)
- TSC22D4: (tissue enriched, 851.2 nTPM)
- PPFIA4: (tissue enriched, 96.8 nTPM)
- WNT7B: (tissue enhanced, 10.5 nTPM)
- CAMK1D: (tissue enhanced, 39.2 nTPM)
- RNF157: (tissue enhanced, 73.6 nTPM)
- CNTN5: (tissue enhanced, 1.9 nTPM)
- SLC25A41 (solute carrier family 25 member 41): (tissue enhanced, 8.1 nTPM)
- ACYP2: (tissue enhanced, 104.3 nTPM)
- PTPRN2: (tissue enhanced, 60.1 nTPM)
- SYP: (tissue enhanced, 419.3 nTPM)
- SLC6A11: (tissue enriched, 77.7 nTPM)
- GJB1: (group enriched, 181.3 nTPM)
- TRPV5: (group enriched, 1.6 nTPM)
- MICAL2: (tissue enhanced, 138.2 nTPM)
- ITPKB: (tissue enhanced, 98.8 nTPM)
- RALYL: (tissue enhanced, 52.6 nTPM)
- NPIPA8: (tissue enhanced, 96.1 nTPM)
- CDK18: (group enriched, 367.7 nTPM)
- DDX25: (tissue enhanced, 21.8 nTPM)
- ATP6V1G2: (tissue enriched, 578.2 nTPM)
- KCNC1: (tissue enriched, 98.9 nTPM)
- GPIHBP1: (tissue enhanced, 70.0 nTPM)
- NAPB: (group enriched, 190.1 nTPM)
- CALY: (group enriched, 304.6 nTPM)
- GRIK4: (tissue enhanced, 6.3 nTPM)
- FOXH1: (tissue enriched, 13.6 nTPM)
- AMH (anti-Mullerian hormone): (group enriched, 5.3 nTPM)
- RGS4: (tissue enriched, 192.4 nTPM)
- TUNAR: (tissue enriched, 48.4 nTPM)
- GABRA2: (tissue enriched, 37.3 nTPM)
- SLC35F4: (group enriched, 13.2 nTPM)
- LGI1: (group enriched, 42.1 nTPM)
- EPHA10: (tissue enhanced, 8.9 nTPM)
- DBX2: (tissue enriched, 3.4 nTPM)
- PRIMA1: (tissue enhanced, 45.4 nTPM)
- LHX1: (group enriched, 32.2 nTPM)
- SYNJ2: (tissue enriched, 115.1 nTPM)
- ST8SIA6: (tissue enhanced, 4.7 nTPM)
- TBR1 (T-box brain transcription factor 1): (tissue enriched, 33.1 nTPM)
- EOMES: (group enriched, 15.1 nTPM)
- ARK2C: (group enriched, 21.7 nTPM)
- RFX4: (group enriched, 22.2 nTPM)
- BEX2 (brain expressed X-linked 2): (tissue enhanced, 301.2 nTPM)
- FAM219A: (tissue enhanced, 73.6 nTPM)
- POU3F1: (group enriched, 8.7 nTPM)
- PRDM12: (tissue enriched, 1.0 nTPM)
- CNIH2: (tissue enriched, 424.2 nTPM)
- KCNMB4: (tissue enhanced, 38.1 nTPM)
- KIRREL3: (tissue enriched, 26.6 nTPM)
- GDF1 (growth differentiation factor 1): (tissue enriched, 41.6 nTPM)
- FAIM2: (tissue enhanced, 309.1 nTPM)
- MOAP1: (tissue enhanced, 132.0 nTPM)
- RGS8: (group enriched, 26.7 nTPM)
- SLC2A6 (solute carrier family 2 member 6): (tissue enhanced, 17.6 nTPM)
- SLC5A11: (tissue enriched, 78.1 nTPM)
- STXBP5L: (tissue enhanced, 24.4 nTPM)
- EPHX4: (group enriched, 14.2 nTPM)
- B3GAT1: (tissue enriched, 191.4 nTPM)
- USP27X: (tissue enhanced, 17.5 nTPM)
- GLRA3: (group enriched, 5.2 nTPM)
- CCDC177: (group enriched, 4.3 nTPM)
- NSG1: (tissue enhanced, 91.8 nTPM)
- ZNF804A: (tissue enhanced, 3.5 nTPM)
- TUBA1A: (tissue enhanced, 2689.9 nTPM)
- GPR101: (tissue enriched, 11.5 nTPM)
- ADD2: (tissue enhanced, 36.1 nTPM)
- PRKAR1B: (tissue enriched, 319.6 nTPM)
- PMCH: (tissue enriched, 713.2 nTPM)
- AMER3: (tissue enriched, 8.1 nTPM)
- NAP1L3: (tissue enhanced, 119.5 nTPM)
- GAD1: (group enriched, 69.1 nTPM)
- GRM4: (tissue enriched, 254.0 nTPM)
- NSF: (tissue enhanced, 145.0 nTPM)
- GABRQ: (group enriched, 20.8 nTPM)
- FGF9 (fibroblast growth factor 9): (tissue enhanced, 11.0 nTPM)
- LRRTM1: (group enriched, 21.8 nTPM)
- SLC17A6: (tissue enhanced, 15.6 nTPM)
- TMC7: (tissue enhanced, 12.3 nTPM)
- MAPK4: (tissue enhanced, 72.2 nTPM)
- LLGL1: (tissue enriched, 64.9 nTPM)
- DAGLA: (tissue enhanced, 12.3 nTPM)
- LY6H: (tissue enriched, 421.1 nTPM)
- GAL3ST1: (group enriched, 66.3 nTPM)
- HR: (tissue enhanced, 31.3 nTPM)
- MAP3K9: (tissue enhanced, 16.6 nTPM)
- SKI: (tissue enhanced, 103.1 nTPM)
- NCALD: (tissue enhanced, 113.1 nTPM)
- KCTD16: (tissue enhanced, 7.1 nTPM)
- KLF16: (tissue enhanced, 43.4 nTPM)
- DMRTC1B: (tissue enhanced, 19.8 nTPM)
- ACSBG1: (group enriched, 38.5 nTPM)
- HIPK4: (group enriched, 9.0 nTPM)
- CBLN3: (tissue enriched, 365.9 nTPM)
- ATP6V0E2: (tissue enhanced, 373.7 nTPM)
- PRKCG: (tissue enriched, 50.1 nTPM)
- NYAP1: (tissue enhanced, 35.4 nTPM)
- AIRE: (group enriched, 2.0 nTPM)
- AIF1L: (tissue enhanced, 262.3 nTPM)
- SEMA6A: (tissue enhanced, 54.1 nTPM)
- DND1: (group enriched, 3.3 nTPM)
- TRMT9B: (group enriched, 64.0 nTPM)
- PLPP4: (tissue enhanced, 2.0 nTPM)
- C1QTNF9B (C1q and TNF related 9B): (tissue enhanced, 9.5 nTPM)
- STXBP1: (tissue enhanced, 252.0 nTPM)
- ZNF365: (group enriched, 33.5 nTPM)
- ZIC5: (tissue enriched, 26.6 nTPM)
- DLEU7: (tissue enriched, 5.2 nTPM)
- QRFPR: (tissue enhanced, 2.1 nTPM)
- CKMT1A: (tissue enhanced, 73.9 nTPM)
- NDP: (tissue enhanced, 32.4 nTPM)
- EFR3B: (tissue enhanced, 32.5 nTPM)
- SLITRK4: (tissue enhanced, 9.6 nTPM)
- TAFA2: (tissue enhanced, 18.4 nTPM)
- DGKB: (tissue enriched, 18.6 nTPM)
- MBP: (tissue enriched, 89103.1 nTPM)
- ABR: (tissue enhanced, 101.3 nTPM)
- RSPO2: (tissue enhanced, 14.5 nTPM)
- NKAIN3: (tissue enriched, 10.0 nTPM)
- OTUD7A: (tissue enhanced, 9.8 nTPM)
- POU3F4: (tissue enriched, 19.9 nTPM)
- ILDR2: (tissue enhanced, 6.0 nTPM)
- PPP2R2B: (group enriched, 59.7 nTPM)
- CACNG4: (tissue enriched, 58.1 nTPM)
- LDLRAD4 (low density lipoprotein receptor class A domain containing 4): (tissue enhanced, 56.3 nTPM)
- MSANTD3-TMEFF1: (tissue enriched, 31.6 nTPM)
- MATCAP1: (tissue enhanced, 79.4 nTPM)
- MRGPRE: (tissue enhanced, 1.4 nTPM)
- LPCAT4: (tissue enhanced, 60.2 nTPM)
- SHC3: (tissue enriched, 39.5 nTPM)
- WSCD2: (tissue enriched, 105.4 nTPM)
- INSYN2A: (tissue enhanced, 3.5 nTPM)
- DRD5: (group enriched, 2.6 nTPM)
- LINC02210-CRHR1: (tissue enriched, 2.1 nTPM)
- AGPAT5: (tissue enhanced, 19.4 nTPM)
- PLPPR2: (tissue enhanced, 86.0 nTPM)
- ABCC8: (group enriched, 22.2 nTPM)
- ARVCF: (tissue enhanced, 52.5 nTPM)
- GPR139: (tissue enriched, 2.2 nTPM)
- DIRAS1: (tissue enhanced, 90.2 nTPM)
- ADCYAP1R1: (group enriched, 76.2 nTPM)
- PTPRO: (tissue enhanced, 17.0 nTPM)
- RIMS1: (tissue enriched, 59.7 nTPM)
- EDIL3: (tissue enhanced, 174.8 nTPM)
- KRT222: (tissue enhanced, 11.4 nTPM)
- TTC9B (tetratricopeptide repeat domain 9B): (tissue enriched, 174.4 nTPM)
- AZIN2: (group enriched, 21.7 nTPM)
- GHRH: (tissue enriched, 64.3 nTPM)
- CCDC88A: (tissue enhanced, 65.7 nTPM)
- CA11 (carbonic anhydrase 11 (inactive)): (tissue enriched, 517.6 nTPM)
- ASPHD2: (tissue enhanced, 18.6 nTPM)
- SMARCD3: (tissue enhanced, 148.9 nTPM)
- ABHD12B: (group enriched, 6.3 nTPM)
- PSD2: (tissue enriched, 81.6 nTPM)
- FAT2: (tissue enriched, 223.1 nTPM)
- DPYSL5 (dihydropyrimidinase like 5): (tissue enriched, 128.7 nTPM)
- SYT6: (tissue enhanced, 7.4 nTPM)
- KCTD2: (tissue enhanced, 10.0 nTPM)
- CHRM1: (group enriched, 48.4 nTPM)
- ARHGAP23 (Rho GTPase activating protein 23): (tissue enhanced, 82.1 nTPM)
- ST6GAL2 (ST6 beta-galactoside alpha-2,6-sialyltransferase 2): (group enriched, 12.5 nTPM)
- MOBP: (tissue enriched, 873.9 nTPM)
- TLL1: (tissue enhanced, 6.4 nTPM)
- CLASP2: (tissue enhanced, 105.5 nTPM)
- SCHIP1: (group enriched, 76.6 nTPM)
- RTP1: (tissue enhanced, 2.1 nTPM)
- CCKBR: (group enriched, 21.1 nTPM)
- NTNG1: (tissue enhanced, 9.2 nTPM)
- PDXK (pyridoxal kinase): (tissue enhanced, 73.0 nTPM)
- DGKD: (tissue enhanced, 29.7 nTPM)
- TLE2: (tissue enhanced, 285.6 nTPM)
- MAPRE3: (tissue enhanced, 161.0 nTPM)
- NELL1: (tissue enhanced, 12.8 nTPM)
- AKAP5: (tissue enriched, 17.6 nTPM)
- PCDHA11: (tissue enhanced, 3.4 nTPM)
- PCDHA5: (tissue enriched, 2.2 nTPM)
- FMN2: (tissue enhanced, 36.0 nTPM)
- TREM2: (tissue enhanced, 58.6 nTPM)
- KHDC1L: (group enriched, 7.2 nTPM)
- VAX2: (group enriched, 12.4 nTPM)
- SLC25A34: (group enriched, 15.3 nTPM)
- PCDHGA7: (tissue enhanced, 3.9 nTPM)
- SCN2A: (tissue enriched, 67.0 nTPM)
- GSG1L: (group enriched, 19.8 nTPM)
- CBX6: (tissue enhanced, 81.0 nTPM)
- CPEB1: (tissue enhanced, 31.6 nTPM)
- PCDHA2: (tissue enhanced, 2.1 nTPM)
- TVP23A: (tissue enhanced, 5.4 nTPM)
- KIF3C: (tissue enriched, 75.6 nTPM)
- CPE: (tissue enhanced, 1047.2 nTPM)
- HES7: (tissue enriched, 5.4 nTPM)
- DPF3: (tissue enhanced, 16.4 nTPM)
- CHADL (chondroadherin like): (tissue enriched, 109.8 nTPM)
- RAB15: (tissue enhanced, 77.9 nTPM)
- NAP1L5: (tissue enriched, 127.0 nTPM)
- MRAS: (tissue enhanced, 111.6 nTPM)
- TRIM46: (tissue enriched, 21.5 nTPM)
- FAM171B: (tissue enhanced, 66.4 nTPM)
- CT45A5: (tissue enhanced, 4.3 nTPM)
- ANO3: (group enriched, 58.4 nTPM)
- NIPAL3: (tissue enhanced, 59.6 nTPM)
- CRIP3: (tissue enhanced, 15.2 nTPM)
- KIF5A: (tissue enriched, 1437.1 nTPM)
- RPS10-NUDT3: (tissue enhanced, 28.7 nTPM)
- IPCEF1: (group enriched, 18.1 nTPM)
- PTH2R (parathyroid hormone 2 receptor): (tissue enhanced, 4.1 nTPM)
- SLC6A9: (tissue enhanced, 76.8 nTPM)
- SLITRK2: (group enriched, 11.5 nTPM)
- SLC9A7: (tissue enhanced, 28.7 nTPM)
- CERCAM (cerebral endothelial cell adhesion molecule): (group enriched, 436.8 nTPM)
- FAM171A2: (tissue enhanced, 16.1 nTPM)
- CADPS2: (tissue enhanced, 160.8 nTPM)
- FAM43B (family with sequence similarity 43 member B): (group enriched, 14.5 nTPM)
- LDLRAD3: (tissue enhanced, 28.1 nTPM)
- SLC7A10: (group enriched, 20.1 nTPM)
- ABHD8: (tissue enhanced, 99.0 nTPM)
- SCG5: (tissue enhanced, 246.1 nTPM)
- SMIM45 (small integral membrane protein 45): (tissue enriched, 39.0 nTPM)
- RGS9: (tissue enriched, 62.9 nTPM)
- RGS11: (group enriched, 164.0 nTPM)
- OXT: (tissue enriched, 2931.7 nTPM)
- RTN4RL1: (tissue enhanced, 12.8 nTPM)
- RNF144A: (tissue enhanced, 54.5 nTPM)
- FGF22: (tissue enhanced, 5.6 nTPM)
- POU6F1: (tissue enhanced, 6.7 nTPM)
- DRD3: (tissue enriched, 5.2 nTPM)
- MCHR1 (melanin concentrating hormone receptor 1): (tissue enhanced, 9.3 nTPM)
- MINAR1: (tissue enhanced, 7.3 nTPM)
- ENSG00000263620: (tissue enhanced, 45.5 nTPM)
- IL1RAPL1: (tissue enriched, 2.9 nTPM)
- NIPAL4: (tissue enhanced, 20.7 nTPM)
- SLC18A2: (tissue enhanced, 36.4 nTPM)
- SLC39A10: (tissue enhanced, 44.1 nTPM)
